enterocytes
Homo sapiens, Harmonizome dataset GeneRIF Biological Term Annotations

Set type: biological term
Association: gene-biological term associations from literature-supported statements describing functions of genes
Measurement: association by literature curation

Genes (58):
SRC, SLC39A14, SLC2A2, NR1H3, NOX1, BAK1, TNF, TLR4, TNFSF10, HNF1A, TJP1, HMGB1, TMPRSS15, SLC36A1, MUC17, SLC5A1, HAMP, SLC40A1, AKT1, SLCO2B1, CD86, HCRTR1, CXCL8, IL2, ABCB1,
DMBT1, MYLK, GDF15, AGT, HEPH, SLC11A2, SCARB1, PTK2, CDX2, MAPK3, NPC1L1, S100G, MYO3A, JAK3, ABCC3, PDZK1, PLG, PLCD3, CD14, ICOS, LTF, DUSP1, GP2, ATF3, NFKB1,
FLOT2, CFTR, ABCG2, AGTR1, MAPK1, APP, OCLN, LGALS1
